GO term: phosphotyrosine residue binding
Species: Macaca mulatta
Database: Gene Ontology annotations
Description: Binding to a phosphorylated tyrosine residue within a protein.
Identifier: GO:0001784
Parent terms: is a protein phosphorylated amino acid binding
Aspect: molecular function
Evidence codes: IBA biological aspect of ancestor; IEA electronic annotation

Genes annotated directly (2):
- PTPN6 (protein tyrosine phosphatase non-receptor type 6): enables, IEA; IBA
- SHB (SH2 domain containing adaptor protein B): enables, IBA; IEA

Genes annotated directly: enables, IEA (37):
- ABL1 (ABL proto-oncogene 1, non-receptor tyrosine kinase)
- ABL2 (ABL proto-oncogene 2, non-receptor tyrosine kinase)
- BCAR3 (BCAR3 adaptor protein, NSP family member)
- CBL (Cbl proto-oncogene)
- CBLB (Cbl proto-oncogene B)
- CBLC (Cbl proto-oncogene C)
- CRK (CRK proto-oncogene, adaptor protein)
- FGR (FGR proto-oncogene, Src family tyrosine kinase)
- GRB2 (growth factor receptor bound protein 2)
- HCK (HCK proto-oncogene, Src family tyrosine kinase)
- IRS1 (insulin receptor substrate 1)
- LCK (LCK proto-oncogene, Src family tyrosine kinase)
- LDLRAP1 (low density lipoprotein receptor adaptor protein 1)
- MAPK1 (mitogen-activated protein kinase 1)
- MAPK3 (mitogen-activated protein kinase 3)
- NCK2 (NCK adaptor protein 2)
- PFN1 (profilin 1)
- PIK3R1 (phosphoinositide-3-kinase regulatory subunit 1)
- PIK3R2 (phosphoinositide-3-kinase regulatory subunit 2)
- PIK3R3 (phosphoinositide-3-kinase regulatory subunit 3)
- PLCG2 (phospholipase C gamma 2)
- PTPN11 (protein tyrosine phosphatase non-receptor type 11)
- PTPN3 (protein tyrosine phosphatase non-receptor type 3)
- PTPN5 (protein tyrosine phosphatase non-receptor type 5)
- RASA1 (RAS p21 protein activator 1)
- SH2D3A (SH2 domain containing 3A)
- SH2D3C (SH2 domain containing 3C)
- SH3BP2 (SH3 domain binding protein 2)
- SHC1 (SHC adaptor protein 1)
- SHC3 (SHC adaptor protein 3)
- SOCS3 (suppressor of cytokine signaling 3)
- STAP1 (signal transducing adaptor family member 1)
- SYK (spleen associated tyrosine kinase)
- VAV1 (vav guanine nucleotide exchange factor 1)
- VAV2 (vav guanine nucleotide exchange factor 2)
- YES1 (YES proto-oncogene 1, Src family tyrosine kinase)
- ZAP70 (zeta chain of T cell receptor associated protein kinase 70)

Genes annotated directly: enables, IBA (7):
GRAP, GRAP2, SAMSN1, SHD, SHE, SHF, SLA
